# Tet methylcytosine dioxygenase family (TET)

Organism: Homo sapiens
Source: HGNC gene groups

References: PMID:27036965.

Members (3):
- TET2 (tet methylcytosine dioxygenase 2)
- TET1 (tet methylcytosine dioxygenase 1)
- TET3 (tet methylcytosine dioxygenase 3)

Identifier: HGNC group 2049
